Organism: Arabidopsis thaliana
Source: Gene Ontology annotations
Aspect: biological process
Evidence codes: IBA biological aspect of ancestor; IEA electronic annotation; IGI genetic interaction; IMP mutant phenotype

Genes annotated directly (10):
- AGL17 (AGAMOUS-like 17): acts upstream of or within, IMP PMID:18363787
- AT1G21920 (Histone H3 K4-specific methyltransferase SET7/9 family protein): acts upstream of or within, IGI with COL3 PMID:30670485; IMP PMID:30670485
- AT1G09730 (Cysteine proteinases superfamily protein): acts upstream of or within, IMP PMID:27925396
- VOZ2 (vascular plant one zinc finger protein 2): involved in, IMP PMID:22904146; IEA; IBA
- AT5G23280 (TCP family transcription factor): acts upstream of or within, IMP PMID:34607390
- GI (gigantea protein (GI)): acts upstream of or within, IMP PMID:16006578
- AT5G40490 (RNA-binding (RRM/RBD/RNP motifs) family protein): acts upstream of or within, IMP PMID:26099751
- CAK4 (CDK-activating kinase 4): acts upstream of or within, IMP PMID:28188267
- SHW1 (short hypocotyl in white light1): involved in, IMP PMID:18375596
- VOZ1 (vascular plant one zinc finger protein): involved in, IMP PMID:22904146; IEA; IBA

GO term: positive regulation of long-day photoperiodism, flowering
Any process that activates, maintains or increases long-day photoperiodism, where the response associated with the photoperiodism is flowering. Flowering is defined by the switch from the vegetative to the reproductive phase.
Identifier: GO:0048578
Synonyms: up regulation of long-day photoperiodism, flowering; up-regulation of long-day photoperiodism, flowering; upregulation of long-day photoperiodism, flowering
Parent terms: is a positive regulation of post-embryonic development; is a positive regulation of response to stimulus; is a regulation of long-day photoperiodism, flowering
Regulates: positively regulates long-day photoperiodism, flowering
